inclusion body myopathy with early-onset Paget disease of bone with or without frontotemporal dementia 2
Rattus norvegicus, Rat Genome Database disease ontology annotations

An inclusion body myopathy with Paget disease of bone and frontotemporal dementia that has material basis in heterozygous mutation in HNRPA2B1 on 7p15.2.

Identifier: DOID:0111384
Synonyms: IBMPFD2; Inclusion Body Myopathy with Early-Onset Paget Disease with or without Frontotemporal Dementia 2; MSP2; multisystem proteinopathy 2
Parent terms: is a autosomal dominant disease; is a inclusion body myopathy with Paget disease of bone and frontotemporal dementia
Evidence codes: ISO sequence orthology

Genes annotated directly (1):
- Hnrnpa2b1 (heterogeneous nuclear ribonucleoprotein A2/B1): ISO from OMIM; ISO from ClinVar PMID:11891683; ISO from ClinVar PMID:16199547
